Organism: Homo sapiens
Source: Harmonizome dataset DGIdb Drug Targets 2026
Set type: drug
Association: protein-drug associations by data aggregation and curation
Measurement: association by data aggregation

Genes (7):
HTR1F, HTR1E, HTR4, HTR1D, HTR2B, HTR2C, HTR2A

Gene list: Α-METHYL-5-HT
Link: https://dgidb.org/results?searchType=drug&searchTerms=Α-METHYL-5-HT
